Quinine
Homo sapiens, Enrichr library MAGMA Drugs and Diseases

Set type: genes mapped to variants associated with a trait
Resource: https://github.com/nybell/drugsets/tree/main/DATA/GENESETS

Genes (12):
- ABCB1 (ATP binding cassette subfamily B member 1)
- COP1 (COP1 E3 ubiquitin ligase)
- IL2 (interleukin 2)
- CYP3A7 (cytochrome P450 family 3 subfamily A member 7)
- CYP2D6 (cytochrome P450 family 2 subfamily D member 6 (gene/pseudogene))
- GP9 (glycoprotein IX platelet)
- SLC29A4 (solute carrier family 29 member 4)
- CYP3A4 (cytochrome P450 family 3 subfamily A member 4)
- KCNN4 (potassium calcium-activated channel subfamily N member 4)
- THRB (thyroid hormone receptor beta)
- KCNB2 (potassium voltage-gated channel subfamily B member 2)
- G6PD (glucose-6-phosphate dehydrogenase)
